brd2
Homo sapiens, Harmonizome dataset GeneRIF Biological Term Annotations

bromodomain containing 2. This gene encodes a transcriptional regulator that belongs to the BET (bromodomains and extra terminal domain) family of proteins. This protein associates with transcription complexes and with acetylated chromatin during mitosis, and it selectively binds to the acetylated lysine-12 residue of histone H4 via its two bromodomains. The gene maps to the major histocompatability complex (MHC) class II region on chromosome 6p21.3, but sequence comparison suggests that the protein is not involved in the immune response. This gene has been implicated in juvenile myoclonic epilepsy, a common form of epilepsy that becomes apparent in adolescence. Multiple alternatively spliced variants have been described for this gene. [provided by RefSeq, Dec 2010] (NCBI Entrez Gene Database, 6046)

Set type: biological term
Association: gene-biological term associations from literature-supported statements describing functions of genes
Measurement: association by literature curation

Genes (12):
BRD2, BRD3, BRD4, BRD7, EFHC1, GJD2, H4C16, HMOX1, IKBKB, ME2, NFE2L2, NQO1
